# PD135098

Organism: Homo sapiens
Source: Probes & Drugs

Targets (4):
- BTK (Bruton tyrosine kinase): covalent; biochemical pActivity 6.98
- BMX (BMX non-receptor tyrosine kinase): covalent; biochemical pActivity 7.56
- JAK3 (Janus kinase 3): covalent; biochemical pActivity 5.25
- BLK (BLK proto-oncogene, Src family tyrosine kinase): covalent; biochemical pActivity 6.22
